Gene list: iddm
Species: Homo sapiens
Database: Harmonizome dataset GeneRIF Biological Term Annotations
Description: A subtype of DIABETES MELLITUS that is characterized by INSULIN deficiency. It is manifested by the sudden onset of severe HYPERGLYCEMIA, rapid progression to DIABETIC KETOACIDOSIS, and DEATH unless treated with insulin. The disease may occur at any age, but is most common in childhood or adolescence.. Diabetes mellitus characterized by insulin deficiency, sudden onset, severe hyperglycemia, rapid progression to ketoacidosis, and death unless treated with insulin. The disease may occur at any age, but is most common in childhood or adolescence.|An autoimmune disease of endocrine system and is_a diabetes mellitus that results from autoimmune destruction of insulin-producing beta cells of the pancreas. (Experimental Factor Ontology, EFO_0001359)
Set type: biological term
Association: gene-biological term associations from literature-supported statements describing functions of genes
Measurement: association by literature curation

Genes (24):
SLC2A1 IL6 IL1B CXCL10 CST3 TNF INS CRP HLA-DQA1 PTPRC CCL2 HLA-DPB1 HLA-DQB1 CTLA4 NEUROD1 VDR TNFRSF1B IL2 SLC30A8 IL12A IGFBP1 HLA-DRB1 KCNJ11 IL15
